Gene list: HRB1
Species: Saccharomyces cerevisiae
Database: YeastEnrichr library PPI Hubs BioGRID 2018
Set type: interaction partners of the named gene

Genes (51):
- GBP2 (single-stranded telomeric DNA-binding/mRNA-binding protein)
- TMA46 (translation machinery-associated protein TMA46)
- THO2 (Tho2p)
- KNS1 (serine/threonine protein kinase KNS1)
- CTK1 (cyclin-dependent serine/threonine protein kinase CTK1)
- MTR10 (mRNA transport regulator MTR10)
- MLP1 (Mlp1p)
- MFT1 (Mft1p)
- YIH1 (Yih1p)
- PMA1 (H(+)-exporting P2-type ATPase PMA1)
- PAB1 (polyadenylate-binding protein)
- MLP2 (Mlp2p)
- ATP2 (F1F0 ATP synthase subunit beta)
- HPR1 (Hpr1p)
- HSP82 (Hsp90 family chaperone HSP82)
- TEX1 (Tex1p)
- SKY1 (serine/threonine protein kinase SKY1)
- CHD1 (chromatin-remodeling ATPase CHD1)
- NPL3 (mRNA-binding protein NPL3)
- VAM6 (Vam6p)
- SGV1 (cyclin-dependent serine/threonine protein kinase SGV1)
- GAL1 (galactokinase)
- CDC40 (Cdc40p)
- GIS2 (mRNA-binding translational activator GIS2)
- ACT1 (actin)
- RPS4A (40S ribosomal protein eS4 RPS4A)
- MTR4 (ATP-dependent RNA helicase MTR4)
- SSA2 (Hsp70 family chaperone SSA2)
- SCP160 (Scp160p)
- CBC2 (nuclear cap-binding protein subunit CBC2)
- YRA1 (RNA-binding protein YRA1)
- PHO4 (phosphate-sensing transcription factor PHO4)
- HHO1 (histone H1)
- CCR4 (CCR4-NOT core exoribonuclease subunit CCR4)
- RPC82 (DNA-directed RNA polymerase III subunit C82)
- DHH1 (DExD/H-box ATP-dependent RNA helicase DHH1)
- HYP2 (translation elongation factor eIF-5A)
- SSB1 (Hsp70 family ATPase SSB1)
- HMT1 (protein-arginine omega-N methyltransferase HMT1)
- RRP6 (exosome nuclease subunit RRP6)
- AIR1 (TRAMP complex RNA-binding subunit)
- THP2 (Thp2p)
- MEX67 (Mex67p)
- SUB2 (ATP-dependent RNA helicase SUB2)
- SSA1 (Hsp70 family ATPase SSA1)
- MMS22 (Mms22p)
- CLA4 (serine/threonine protein kinase CLA4)
- PRP43 (DEAH-box ATP-dependent RNA helicase PRP43)
- RPN3 (proteasome regulatory particle lid subunit RPN3)
- DBP2 (DEAD-box ATP-dependent RNA helicase DBP2)
- RPS5 (40S ribosomal protein uS7 RPS5)
